# triglyceride amount

Organism: Homo sapiens
Source: Rat Genome Database Vertebrate Trait annotations
Evidence codes: ISO sequence orthology

The proportion, quantity, or volume in a body tissue or fluid of this molecule, glycerol esterified at each of its three hydroxyl groups by a fatty acid; triglyceride is an important molecule for storage of fatty acids in adipose tissue.

Genes annotated directly (1):
- NR4A1 (nuclear receptor subfamily 4 group A member 1): ISO PMID:24722447

Identifier: VT:0000187
Synonyms: triacylglycerol level; triglyceride level
Parent terms: is a lipid amount
